Organism: Mus musculus
Source: miEAA, miRPathDB GO Biological process mature

microRNAs (1):
- mmu-miR-211-5p

microRNA set: cranial nerve development
